microRNA set: male genitalia morphogenesis
Species: Mus musculus
Database: miEAA, miRPathDB GO Biological process mature

microRNAs (2):
mmu-miR-664-3p, mmu-miR-503-5p
